# CerebellumPeduncles

Organism: Homo sapiens
Source: Enrichr library Human Gene Atlas
Set type: genes expressed above or below average in a tissue or tissue sample
Resource: http://biogps.org/downloads/

Genes (137):
- KCNJ12 (potassium inwardly rectifying channel subfamily J member 12)
- IQSEC3 (IQ motif and Sec7 domain ArfGEF 3)
- MXD4 (MAX dimerization protein 4)
- TRPM3 (transient receptor potential cation channel subfamily M member 3)
- PATJ (PATJ crumbs cell polarity complex component)
- CBLN1 (cerebellin 1 precursor)
- HOMER3 (homer scaffold protein 3)
- ZIC1 (Zic family zinc finger 1)
- CCNI (cyclin I)
- KAZN (kazrin, periplakin interacting protein)
- NCOR2 (nuclear receptor corepressor 2)
- SPTBN4 (spectrin beta, non-erythrocytic 4)
- ZFPM2 (zinc finger protein, FOG family member 2)
- CBFA2T2 (CBFA2/RUNX1 partner transcriptional co-repressor 2)
- HPCAL1 (hippocalcin like 1)
- RBM17 (RNA binding motif protein 17)
- CACNG2 (calcium voltage-gated channel auxiliary subunit gamma 2)
- TMEM201 (transmembrane protein 201)
- MAPKBP1 (mitogen-activated protein kinase binding protein 1)
- SYT2 (synaptotagmin 2)
- ATPAF2 (ATP synthase mitochondrial F1 complex assembly factor 2)
- HDGFL1 (HDGF like 1)
- OSGIN1 (oxidative stress induced growth inhibitor 1)
- PSD3 (pleckstrin and Sec7 domain containing 3)
- ALKBH4 (alkB homolog 4, lysine demethylase)
- NEUROD2 (neuronal differentiation 2)
- GABRD (gamma-aminobutyric acid type A receptor subunit delta)
- NRXN2 (neurexin 2)
- PAK5 (p21 (RAC1) activated kinase 5)
- GRM4 (glutamate metabotropic receptor 4)
- AFF3 (ALF transcription elongation factor 3)
- CALN1 (calneuron 1)
- H2AZ2 (H2A.Z variant histone 2)
- PTCHD1 (patched domain containing 1)
- TP53I11 (tumor protein p53 inducible protein 11)
- ZNF605 (zinc finger protein 605)
- CACNB4 (calcium voltage-gated channel auxiliary subunit beta 4)
- GARNL3 (GTPase activating Rap/RanGAP domain like 3)
- CHRD (chordin)
- ALS2 (alsin Rho guanine nucleotide exchange factor ALS2)
- MAP3K12 (mitogen-activated protein kinase kinase kinase 12)
- PVALB (parvalbumin)
- NDRG2 (NDRG family member 2)
- CDR2L (cerebellar degeneration related protein 2 like)
- ZBTB18 (zinc finger and BTB domain containing 18)
- ANKH (ANKH inorganic pyrophosphate transport regulator)
- ADAM11 (ADAM metallopeptidase domain 11)
- MTCL1 (microtubule crosslinking factor 1)
- ETV1 (ETS variant transcription factor 1)
- CADPS2 (calcium dependent secretion activator 2)
- RIMS1 (regulating synaptic membrane exocytosis 1)
- HMGCLL1 (3-hydroxy-3-methylglutaryl-CoA lyase like 1)
- ZNF483 (zinc finger protein 483)
- CEACAM19 (CEA cell adhesion molecule 19)
- FZD7 (frizzled class receptor 7)
- TIAM1 (TIAM Rac1 associated GEF 1)
- PPFIA4 (PPFI scaffold protein A4)
- RELN (reelin)
- YWHAE (tyrosine 3-monooxygenase/tryptophan 5-monooxygenase activation protein epsilon)
- SLC25A23 (solute carrier family 25 member 23)
- CAMKK2 (calcium/calmodulin dependent protein kinase kinase 2)
- GALNT9 (polypeptide N-acetylgalactosaminyltransferase 9)
- SNAP25 (synaptosome associated protein 25)
- MAGI3 (membrane associated guanylate kinase, WW and PDZ domain containing 3)
- FGF9 (fibroblast growth factor 9)
- ESS2 (ess-2 spliceosome associated protein)
- SAMD14 (sterile alpha motif domain containing 14)
- GNAQ (G protein subunit alpha q)
- RMND5A (required for meiotic nuclear division 5 homolog A)
- KCNK1 (potassium two pore domain channel subfamily K member 1)
- LOC440508
- DIRAS2 (DIRAS family GTPase 2)
- SMOX (spermine oxidase)
- GAS7 (growth arrest specific 7)
- BICD1 (BICD cargo adaptor 1)
- ZNF48 (zinc finger protein 48)
- LOC26102
- TMEM151B (transmembrane protein 151B)
- SYT11 (synaptotagmin 11)
- GRM1 (glutamate metabotropic receptor 1)
- FAT2 (FAT atypical cadherin 2)
- MUC3A (mucin 3A, cell surface associated)
- CYP26B1 (cytochrome P450 family 26 subfamily B member 1)
- KLHL3 (kelch like family member 3)
- CDH15 (cadherin 15)
- CDK16 (cyclin dependent kinase 16)
- YIF1B (Yip1 interacting factor homolog B, membrane trafficking protein)
- PICK1 (protein interacting with PRKCA 1)
- CACNG4 (calcium voltage-gated channel auxiliary subunit gamma 4)
- UNC5B (unc-5 netrin receptor B)
- CAMK2B (calcium/calmodulin dependent protein kinase II beta)
- KRT83 (keratin 83)
- CXXC5 (CXXC finger protein 5)
- ARHGAP22 (Rho GTPase activating protein 22)
- DIO3 (iodothyronine deiodinase 3)
- TRAF2 (TNF receptor associated factor 2)
- SDHAF1 (succinate dehydrogenase complex assembly factor 1)
- NRXN3 (neurexin 3)
- KCTD2 (potassium channel tetramerization domain containing 2)
- NPTX1 (neuronal pentraxin 1)
- CACNA1A (calcium voltage-gated channel subunit alpha1 A)
- ELAVL3 (ELAV like RNA binding protein 3)
- NIPAL3 (NIPA like domain containing 3)
- TMEM178A (transmembrane protein 178A)
- DGCR5 (DiGeorge syndrome critical region gene 5)
- LARP7 (La ribonucleoprotein 7, transcriptional regulator)
- PLEKHG3 (pleckstrin homology and RhoGEF domain containing G3)
- CADM3 (cell adhesion molecule 3)
- ZNF521 (zinc finger protein 521)
- LOC339047
- COL27A1 (collagen type XXVII alpha 1 chain)
- LPCAT4 (lysophosphatidylcholine acyltransferase 4)
- KIAA0513 (KIAA0513)
- EGFLAM (EGF like, fibronectin type III and laminin G domains)
- SYNGAP1 (synaptic Ras GTPase activating protein 1)
- ADARB1 (adenosine deaminase RNA specific B1)
- LOC729580
- LRCH1 (leucine rich repeats and calponin homology domain containing 1)
- MCF2L (MCF.2 cell line derived transforming sequence like)
- SCN2B (sodium voltage-gated channel beta subunit 2)
- KCND2 (potassium voltage-gated channel subfamily D member 2)
- MMP24 (matrix metallopeptidase 24)
- ARHGEF10L (Rho guanine nucleotide exchange factor 10 like)
- SLC8A2 (solute carrier family 8 member A2)
- IGSF11 (immunoglobulin superfamily member 11)
- SEMA6C (semaphorin 6C)
- ATP6V1G2 (ATPase H+ transporting V1 subunit G2)
- CDH22 (cadherin 22)
- CRHR1 (corticotropin releasing hormone receptor 1)
- BRSK2 (BR serine/threonine kinase 2)
- PDK2 (pyruvate dehydrogenase kinase 2)
- GABRA6 (gamma-aminobutyric acid type A receptor subunit alpha6)
- ZNF2 (zinc finger protein 2)
- KCNC1 (potassium voltage-gated channel subfamily C member 1)
- ZIC2 (Zic family zinc finger 2)
- SRGAP2 (SLIT-ROBO Rho GTPase activating protein 2)
- ERC1 (ELKS/RAB6-interacting/CAST family member 1)
